Organism: Homo sapiens
Source: DIANA-TarBase v9

Targets supported by HITS-CLIP (1012):
AACS, ABCD3, ABHD13, ABI1, ACBD3, ACOT9, ACSL3, ACSL4, ACTR10, ACVR2B, ADCY1, ADIPOR1, ADIPOR2, ADNP, AFF4, AFG3L2, AGO2, AGO4, AGTPBP1, AJUBA, AK3, AKAP11, AKAP8, ALAS1, AMOTL1,
ANK3, ANKFY1, ANKIB1, ANKRD49, ANXA5, ANXA7, AP1S2, AP2B1, AP2M1, AP4E1, APC, APEH, APEX2, APOLD1, APPBP2, APPL1, APPL2, ARF1, ARFIP1, ARHGAP1, ARHGAP10, ARHGAP21, ARHGAP26, ARHGAP32, ARHGEF12,
ARIH2, ARL4D, ARL5B, ARL8B, ARPC4, ARPC5, ASPM, ATG2B, ATIC, ATL3, ATP11C, ATP2B1, ATP5F1B, ATP5MC3, ATP6V0A1, ATP6V0A2, ATP6V1A, ATP6V1C1, ATP8A1, ATXN1, AXL, B3GALNT1, BARX2, BAZ1A, BBX,
BCKDK, BCL10, BCL2, BCL2L11, BCL2L13, BCL2L2, BCL9, BDP1, BHLHE40, BICDL1, BICRAL, BIRC6, BLTP2, BLTP3B, BMP2K, BRIP1, BRPF3, BRWD3, BTBD3, BTF3L4, BUB3, BUD13, C11orf24, C17orf58, C1orf198,
C1orf21, C1QBP, C5orf34, CA12, CABIN1, CADPS, CADPS2, CALU, CAMK2G, CAND1, CARMIL1, CASK, CASKIN2, CASP2, CBFA2T2, CBX5, CCDC125, CCDC6, CCNA2, CCNI, CCNJ, CCNT1, CCNT2, CCSAP, CCT4,
CD164, CDC123, CDC23, CDC27, CDC42SE2, CDC6, CDC73, CDCA3, CDK5RAP2, CELF2, CELSR2, CENPC, CEP350, CEP55, CEP85L, CERS6, CHD7, CHM, CHML, CHMP4B, CHMP7, CHRNB2, CHST10, CHST15, CHTF8,
CHUK, CITED2, CKAP2, CKS2, CLASP1, CLMB, CLU, CLUH, CNN2, CNN3, CNOT11, CNOT6L, CNOT9, COG4, COL1A2, COPG1, COPZ1, COQ3, CPSF2, CPSF7, CREB1, CREB3L4, CREBBP, CRIPT, CRKL,
CRYBG1, CSGALNACT2, CSK, CSTF2T, CSTF3, CTBP1, CTBP2, CTDSPL, CTDSPL2, CTIF, CTNNB1, CTNND1, CUL2, CYB5D1, CYFIP1, DCAF12, DCAF15, DCAF16, DCAF6, DCAF8L1, DCP1A, DCP2, DCTN1, DCTN5, DDAH1,
DDB1, DDHD1, DDX11, DDX3Y, DDX47, DDX6, DDX60L, DEK, DENND2C, DENND6A, DEPDC1, DERPC, DGKB, DHRSX, DHTKD1, DICER1, DIMT1, DLC1, DLD, DLG3, DLG5, DLK2, DMXL2, DNA2, DNAAF9,
DNAJB1, DNAJB12, DNAJC14, DNAJC15, DOCK11, DOCK4, DPF2, DPYD, DSTN, DSTYK, DUSP5, DYNC1I1, DYNC1LI2, DYNLL2, DYNLT3, DYRK1A, DYRK2, E2F7, E2F8, EAF1, ECPAS, EDC4, EED, EEIG1, EFL1,
EFNB2, EFR3B, EHF, EHMT1, EID1, EIF4B, EIF4ENIF1, EIF5A, ELAVL1, ELK3, ELP2, EMSY, ENOPH1, ENSG00000255639, ENSG00000257390, ENSG00000258830, ENSG00000261732, ENSG00000266086, ENSG00000266302, ENSG00000267059, ENSG00000268083, ENSG00000268790, ENSG00000272772, ENSG00000282034, ENSG00000282988,
ENSG00000283782, ENSG00000284989, ENSG00000285130, ENSG00000285238, ENSG00000285526, ENSG00000288640, ENSG00000288711, ENSG00000288721, ENSG00000290230, EP300, EPB41L1, EPC1, EPHB4, ERAP1, ERLIN1, ERLIN2, ETFBKMT, ETNK1, FAM114A2, FAM193B, FAM199X, FAM217B, FAM222B, FAM32A, FARP1,
FARSB, FASTKD5, FBXO11, FBXO16, FBXO31, FBXO41, FBXO42, FBXO45, FEM1B, FLNB, FLT1, FNBP1, FOXA1, FOXJ3, FOXK1, FOXP1, FOXP2, FRAT2, FREM2, FURIN, FUS, FUT9, FXYD3, FYTTD1, FZD1,
GAB2, GABPB1, GALNT1, GALNT3, GAPVD1, GARS1, GATA3, GBE1, GCFC2, GCN1, GDA, GFM1, GFRA1, GGNBP2, GIGYF1, GLRA1, GLS, GNA13, GNAS, GNL2, GNS, GOLIM4, GOLPH3, GPI, GPM6A,
GPR180, GRHL2, GRIK4, GRK6, GSK3B, GTF2E2, GTSE1, GXYLT1, H3C4, H3C7, H4C3, H4C6, HAPSTR1, HAT1, HCFC2, HDAC11, HDGFL2, HDHD2, HEATR6, HELLS, HELZ, HERC2, HERC3, HHEX, HIBADH,
HIF1A, HIF1AN, HIP1R, HIPK2, HM13, HMGB3, HMGCS1, HMGN3, HNRNPAB, HNRNPH2, HNRNPUL2-BSCL2, HOXA10, HPS3, HS2ST1, HSD17B10, HSP90AB1, HSPA4, HSPA9, HSPE1-MOB4, ICE1, IFRD1, IFT52, IGFN1, IGSF3, IKBIP,
ILRUN, IMMT, INPP5F, INTS2, IP6K2, IPO8, IPO9, IQGAP1, ITGB4, ITPR2, ITPR3, JAG1, JARID2, JAZF1, KCTD3, KCTD9, KDM2B, KDM6A, KIAA1671, KIDINS220, KIF21A, KIF26B, KIF2A, KIF5A, KIF5B,
KIF5C, KLF3, KLF6, KLHL11, KLHL15, KLHL2, KLHL7, KMT2C, KNL1, KNTC1, KPNA4, KYNU, LAMC1, LAMP1, LAPTM4A, LARP1B, LAYN, LBR, LCORL, LEMD2, LEO1, LGALSL, LIMS1, LIX1L, LMLN,
LNPK, LONP2, LOXL2, LPP, LRCH3, LRRC20, LRRC40, LRRC57, LRRC58, LRRC8A, MAF1, MAGED1, MAGEE1, MAN2A1, MANBA, MAP1LC3B, MAP2K4, MAP4K3, MAP4K4, MAPK1, MAPK14, MAPK1IP1L, MAPK8, MAPK8IP3, MAPKAPK5,
MAPRE1, MARCHF5, MARCHF7, MARS1, MAST4, MAT2A, MATR3, MBNL1, MBNL3, MBTPS1, MBTPS2, MCAT, MCFD2, MCL1, MCM6, MECOM, MEF2D, MEGF9, MEIS2, MELK, MERTK, MEX3A, MEX3C, MFF, MIA2,
MICAL3, MIEF1, MIF4GD, MIGA1, MINDY2, MLLT10, MLLT6, MMP16, MN1, MNT, MOB4, MOCOS, MOGS, MON1B, MON2, MPC1, MRGBP, MROH7-TTC4, MRPS23, MRPS7, MSI1, MSI2, MSL1, MSL2, MTA1,
MTA2, MTA3, MTCL1, MTHFD2, MTMR12, MTMR4, MTX2, MYBL1, MYL6, MYLK, MYNN, MYO1B, NAA16, NAA30, NABP1, NACC2, NAMPT, NARS1, NAV2, NAXD, NBN, NCBP1, NCKAP1, NCKIPSD, NCOA2,
NCOA4, NCOR1, NDC80, NDRG3, NDRG4, NDST1, NDUFA9, NDUFS5, NECTIN4, NEDD4, NEK4, NEK6, NEMF, NFAT5, NFATC3, NFE2L2, NFIA, NFIB, NFIC, NFKBIZ, NHERF1, NIBAN2, NNT, NOL4L, NOP9,
NPEPPS, NR3C1, NR4A1, NRAS, NRF1, NUMB, NUP188, NUP88, OCIAD2, OGT, OLA1, OLFM4, OLFML2A, OPA1, ORC5, OSBPL8, OSBPL9, OSTC, PA2G4, PABPC4, PAFAH1B1, PAG1, PAICS, PALS1, PAN3,
PARS2, PATJ, PATL1, PAX6, PAXBP1, PCDHGC3, PDCD11, PDCD4, PDE7A, PDGFA, PDGFC, PDK3, PDLIM4, PDRG1, PDS5A, PEDS1-UBE2V1, PEG10, PER3, PEX3, PGRMC1, PHC3, PHF20L1, PHF3, PHLDA1, PHLPP1,
PI4KB, PIAS1, PICALM, PIGM, PIK3C3, PIK3R3, PIKFYVE, PIM3, PITPNA, PITPNB, PITPNM2, PITRM1, PKN2, PKP4, PLAGL2, PLEKHA1, PLEKHA3, PLEKHA8, PLEKHF2, PLEKHH1, PLOD2, PLPP6, PLRG1, PLXNB2, PLXND1,
POGZ, POLA1, POLD2, POLQ, POLR1A, POLR3A, POLR3C, POLR3F, PPAT, PPFIA1, PPL, PPM1A, PPM1E, PPP1R10, PPP1R12B, PPP1R9A, PPP2CA, PPP2CB, PPP2R1B, PPP2R3A, PPP3R1, PPRC1, PREX1, PRICKLE2, PRKAB2,
PRKACB, PRKCI, PRKCSH, PRKD3, PRMT2, PRMT5, PRPS2, PRRC2B, PSMC4, PSME3IP1, PSPC1, PTBP2, PTGES3, PTPN1, PTPN11, PTPN12, PTPRM, PURB, PXN, QKI, R3HDM1, R3HDM2, RAB11B, RAB1B, RAB21,
RAB22A, RAB23, RAB3GAP1, RAB3GAP2, RAB5B, RAB5IF, RAB6A, RAB6D, RAB7A, RAD50, RAI14, RALGAPA2, RALGPS2, RANBP2, RASA2, RASAL2, RASSF3, RB1CC1, RBAK, RBBP4, RBM12, RBM17, RBM18, RBM5, RBMS1,
RCAN1, RCC1, RCOR3, RDH10, RET, RHOB, RIOK3, RIOX1, RIPK1, RNF114, ROR1, RORB, RPL13, RPN1, RPS6KA3, RPS6KB1, RRAGC, RRAS2, RSBN1L, RTN4IP1, RUSC1, RWDD4, RXRA, RYBP, SACK1B,
SAMD4A, SAMTOR, SCARB2, SCD, SCFD1, SCG3, SCML1, SCRN1, SCYL1, SEC24A, SECISBP2L, SEMA3C, SENP2, SEPHS2, SEPTIN2, SERINC1, SESTD1, SETD2, SETD3, SETX, SEZ6L, SF3B1, SF3B5, SGK1, SH2B3,
SH3BP4, SHOC2, SIKE1, SINHCAF, SIPA1L2, SLA, SLC19A2, SLC25A23, SLC2A1, SLC35B2, SLC39A13, SLC5A3, SLC5A6, SLC6A8, SLC7A2, SLF2, SLITRK5, SMAD5, SMAP1, SMARCA5, SMC4, SMIM13, SMIM7, SMURF2, SMYD5,
SNAI2, SNTB2, SOAT1, SOCS1, SORL1, SOS2, SOX11, SPATA20, SPCS1, SPDL1, SPIN1, SPIRE1, SPRY1, SRC, SRPK1, SRSF1, SRSF10, SRSF2, SRSF7, SSBP1, SSH2, STC2, STEAP2, STIM1, STK33,
STK38, STK38L, STK39, STK4, STXBP1, STXBP5, SUB1, SUZ12, SYNCRIP, SYNE2, SYPL1, TACC2, TANC2, TAOK1, TARS1, TASOR2, TBC1D15, TBC1D22A, TBC1D22B, TBC1D7, TBCEL, TBL1XR1, TBX2, TCEAL1, TCIM,
TECPR2, TEFM, TET2, TEX10, TF, TFRC, TGFB2, THADA, THBS1, TIMM10, TIMP2, TIMP3, TKFC, TLCD4, TM9SF2, TMCC3, TMED2, TMEM135, TMEM170A, TMEM178B, TMEM209, TMEM245, TMEM41B, TMEM87A, TMPO,
TMX2-CTNND1, TNKS2, TOMM70, TOP3B, TP53BP2, TP53INP1, TRA2B, TRAK2, TRAPPC1, TRIB2, TRIM33, TRIM44, TRIOBP, TRIP11, TRPM7, TRPS1, TRRAP, TSC22D1, TSC22D2, TSEN15, TSPAN13, TSPAN6, TSPYL4, TTC27, TTC4,
TTF1, TTI1, TUBD1, TUBGCP5, TUG1, TXNRD1, UAP1, UBAP1, UBASH3B, UBE2A, UBE2G2, UBE2H, UBE2K, UBE2L3, UBE2N, UBE2V1, UBE4A, UBE4B, UBFD1, UBL5, UBN2, UBQLN1, UBQLN4, UBR3, UHMK1,
UNC5CL, UNKL, USF3, USP24, USP32, USP34, USP47, USP49, USP6, USP9X, VAC14, VAMP2, VAPA, VASH2, VDAC1, VEZF1, VLDLR, VPS26A, WBP11, WBP4, WDFY3, WDPCP, WDR11, WDR47, WDR6,
WEE1, WIPF2, WWC1, XBP1, XIRP2, XPO1, XPO6, XRN2, YAP1, YIPF4, YIPF5, YME1L1, YOD1, YWHAZ, YY1, ZBED4, ZBTB10, ZBTB18, ZBTB2, ZBTB20, ZBTB37, ZBTB39, ZBTB4, ZBTB43, ZC3H11B,
ZC3H12C, ZC3HC1, ZCCHC4, ZDHHC17, ZDHHC18, ZDHHC21, ZDHHC23, ZDHHC9, ZEB2, ZFAND3, ZFAND5, ZFHX3, ZFP36L2, ZFP91, ZFP91-CNTF, ZFYVE1, ZFYVE21, ZFYVE9, ZKSCAN8, ZMIZ1, ZMIZ2, ZMYM2, ZNF100, ZNF138, ZNF148,
ZNF207, ZNF281, ZNF346, ZNF385A, ZNF431, ZNF441, ZNF652, ZNF680, ZNF770, ZNF780B, ZW10, ZZZ3

Targets supported by HITS-CLIP, PAR-CLIP (295):
AARS1, ABHD17B, ACLY, ACTB, ACTN4, ADAR, ADCY3, ADD1, AEN, AHSA1, ALPK3, ANKRD17, ANP32B, APP, ARCN1, ARF6, ARHGAP35, ARHGAP5, ARID1A, ARNT, ASAP1, ASH1L, ASXL1, ATF4, ATP2A2,
BAZ1B, BCL9L, BECN1, BMI1, BPTF, BRAP, BRD2, BRD3, BRD4, BRD7, BRIX1, BYSL, CAD, CALM1, CALM3, CALR, CAMTA2, CAPN2, CAPN7, CBLL1, CBX3, CBX4, CCND1, CCT3, CDC25B,
CEP170B, CHD2, CHD3, CHD4, CHD8, CIC, CKAP5, CLTC, CNOT1, COPB2, COX10, CPSF6, CSDE1, CTR9, DBN1, DCAF1, DDX10, DHX15, DHX8, DIDO1, DKK1, DPYSL2, DROSHA, DSP, DST,
DUSP4, DYNC1H1, DYNC1I2, EIF3A, EIF4G1, EIF4G2, ELL2, ENO1, EP400, EPRS1, ERGIC3, ESYT2, EXOSC4, FAM120A, FAM91A1, FAR1, FAT1, FCF1, FH, FHOD3, FLNA, FMR1, FN1, FOXM1, FRYL,
FUBP1, G3BP1, GDI2, GLG1, GLYR1, GOLGA3, GON4L, GPATCH4, GPR107, GTF3C1, HDLBP, HECTD1, HK1, HMGA2, HMGXB4, HNRNPA2B1, HNRNPL, HNRNPM, HNRNPR, HNRNPUL1, HNRNPUL2, HP1BP3, HSDL1, HSP90AA1, HUWE1,
IER3, IRF2BP2, JPT2, KCMF1, KDM4A, KHSRP, KIF3B, KITLG, KLC2, KLHL18, KMT2A, KMT2D, KRT8, KXD1, LASP1, LATS1, LCOR, LPCAT3, LRCH4, LRP8, MACF1, MAP1B, MAPKBP1, MARK3, MAST2,
MBD3, MCM4, MDM4, MED15, MTCH1, MTDH, MTNAP1, MYH9, MYO1C, NAA15, NAA50, NCAPD2, NCOA3, NCOA6, NDFIP1, NELFCD, NET1, NOAZFP, NOTCH1, NOTCH2, NRP1, NSD1, NUCKS1, NUP85, PABPC1,
PALM2AKAP2, PCM1, PCNA, PDCD10, PDIA4, PJA2, PLCG1, PLXNA1, POLR1B, POU2F1, PPM1G, PPP1R12A, PPP1R9B, PPP2R5D, PPP4R3A, PRAG1, PRDM2, PRDX1, PREPL, PRKDC, PRPF8, PSMC3, PSMC5, PTPRF, PURA,
QRICH1, RACK1, RBM15B, REEP5, RLIM, RNF11, RNF40, RNPEP, RPS21, RPS28, RPS3, RREB1, RSF1, RTCB, RTF2, RUSC2, RUVBL1, S100PBP, SBNO1, SEC16A, SEC61A1, SEC62, SEC63, SEL1L3, SERP1,
SESN1, SET, SETD5, SFPQ, SFT2D2, SH2B1, SH3RF1, SIX4, SKP1, SLC25A38, SLC38A1, SLIT2, SMARCC1, SMC1A, SNRNP200, SON, SPEN, SPTBN1, SRCAP, SREBF2, SREK1, SRRM2, SSRP1, STRAP, SUPT16H,
SUPT6H, TEAD1, TENT4B, TES, TET3, TFDP1, TGIF1, TIMELESS, TLE3, TMEM127, TMEM167A, TMEM205, TNRC6B, TOP2A, TOP2B, TPM3, TPT1, TRIB1, TRIP12, TSR1, TUBG1, TXNIP, UBE2O, UBE3A, UBP1,
UBR2, UBR4, UBXN4, UQCRC1, VCAN, VCP, VEGFA, WDR26, WNK1, XRCC5, XRCC6, ZBED6, ZC3H13, ZFHX4, ZFR, ZKSCAN1, ZMYND11, ZNF106, ZNF644, ZRANB2

Targets supported by HITS-CLIP, PAR-CLIP, qCLASH (1):
ZNF92

Targets supported by PAR-CLIP (948):
ACTG1, PPP1R15A, WDR1, BRD1, PTBP1, RBFOX2, GPS1, DNPEP, RPL10, EMC10, KCTD2, EIF1, ATL2, YTHDF2, PPP4R2, APLP1, PSMB4, FLOT1, PTK7, SNRPG, SLC25A5, LATS2, MROH1, RBMX2, OAZ1,
TNRC6C, CDCP1, OCLN, AKAP8L, PRKCZ, SZRD1, CTCF, PHKA2, SERPINH1, PELP1, INPP4B, PAK4, COPS2, TSPYL2, PINX1, ZC3H4, NXF1, TCHP, CHSY1, FKBP1A, KAT6A, USP22, GIPC1, AKAP10, IPPK,
CEP112, HSPA5, ZNFX1, MAVS, MLLT1, SELENON, MED1, FAM168A, POTEI, HSPA8, MARS2, UTP25, FAM53C, DCAF11, MYT1, NUCLEOLIN, RDH13, KIAA1549L, ZPR1, BAZ2B, DTNA, CCDC12, KDM3A, ARHGDIA, ATP6V0E1,
IRF6, FASTKD4, VARS1, SARAF, CENPB, DSG2, GEN1, NACA, LDLR, EFHD2, BAX, MINK1, CPAP, DAXX, XPNPEP1, PWWP2A, ZDHHC3, DIXDC1, HADHA, FST, WASF2, HIPK1, FRS2, RNF34, TNIK,
CTNNA1, TPX2, RANGAP1, QARS1, CHORDC1, ZNF512, ST3GAL4, GANAB, SF1, THRAP3, SLC15A5, GTF3A, SMAD4, ITPK1, GABPB2, SETD1A, UQCRB, OGFR, NKAPD1, CSPP1, ATXN3, GSPT1, CASP3, ZNF460, UNC13A,
SPATA2, IPO11, HECA, DR1, TRIM47, ALCAM, OTUD3, GPAT4, ZC3H14, NPLOC4, SUCLA2, SLC12A7, STRN4, MAML3, ANKRD33B, TADA3, JOSD1, TEX2, HES1, SAFB2, MARCHF6, EIF4A2, RC3H1, PABPC3, MID1,
KRI1, RARG, STT3B, VPS72, TAF7, FKBP4, PI3, TMCO1, RPS6KA4, RBM33, SOCS7, PFKL, DDR1, EDF1, PHLDA3, CLSTN1, AMBRA1, LRRC41, GPC4, ABCA12, WAPL, TCF12, SHCBP1, AMOTL2, MYO18A,
ST14, PPP2R1A, EIF2S1, RPS27, CYTH2, RNF181, FOXA3, ZRANB1, MAPRE2, OSGEP, UBE2D3, KPNA6, TFIP11, NAP1L1, VPS33B, ANP32A, CCDC124, CDK18, ENSG00000263020, ATXN1L, MTF1, BMS1, TRIM13, ANXA11, MECP2,
S100A10, WDR74, FXR1, UBC, LARP6, RAP1B, ASNSD1, JPH1, MRPL54, LRP11, G3BP2, MFHAS1, CCT5, CRYBG2, H1-0, EIF2AK1, UNC5B, AHNAK, ARID3A, C11orf58, TRIM28, KIF1C, DRC4, SH3BP5, ATP9B,
LTN1, ZNF440, WDR43, SPEM1, SHKBP1, PDE12, DNAJA1, TARDBP, CAMTA1, BLTP3A, POTEE, PSMD3, TMED6, ANKRA2, ABCA2, ARHGAP17, MLEC, MIB1, CCDC174, RETREG3, CANX, ADGRL1, CDH23, INTS1, HR,
BCL2L1, ANKRD40, SOX12, PIAS4, SMCR8, SCAF1, MSN, CTNNBL1, HDGF, SLC7A1, MAP4, UGT2B17, PIEZO1, PAF1, TNRC6A, EEF1G, RPL3, ANXA1, SRF, CPA4, RPLP2, SNRPD2, PFDN1, SCAF8, MCM5,
MAGI3, HNRNPC, DDX23, APLP2, ANKZF1, TPI1, RBM42, UBXN1, ZNF326, PSMD6, ZNF180, MEX3D, FAM204A, TOMM5, UBA1, PRMT1, EMB, SART3, HEBP2, KDM2A, ILF3, RAB3IL1, SNRPB2, BTBD7, ZHX1,
RBBP7, ZKSCAN2, CEBPB, STRBP, GAPDH, EPHA2, ZNHIT3, LSM3, CSNK1A1, USP19, TSR2, SLC35A2, DHX30, ZMAT2, FOXK2, GFUS, ZNF638, TRAPPC12, CAMK2D, DDX20, AREL1, PLK1, PPAN-P2RY11, FUBP3, KRT19,
RRP12, ABL2, SLC4A7, CCDC3, ADGRB2, B4GALT2, CTU1, ABHD10, IER5, PRNP, CHAF1A, GRWD1, NFE2L1, PTPRS, PTPN14, H4C2, HAX1, ARHGEF17, ALDH3A1, DAB2IP, HTT, LDHB, KIF24, UBTF, FHIP2A,
C19orf48P, LMNB2, MBD2, AKAP12, KIF13B, TNPO2, CWC15, FBXW7, FHOD1, CDCA2, LIN54, DDX21, ZBTB21, PIGS, ARHGAP12, IPO5, SYNE3, KLHL36, ANP32D, OGA, NCAPG2, ZC2HC1C, PPHLN1, NRDC, KRR1,
CXADR, PRPF31, DHX38, SIRT1, PSMD14, THAP12, VASP, CLNS1A, GOLM1, RAD21, TAF1, SPTY2D1, ACIN1, PFDN2, ATXN2, ZNF462, NDUFV1, PIP4K2B, TSEN54, RANBP6, CCN1, TSPAN3, NKD1, AGAP1, RNF44,
BRPF1, PCGF1, GOLGB1, SKI, MCM7, GBF1, SLC4A3, MGA, SSR1, YLPM1, ANXA2, GATAD2A, YWHAQ, EMG1, RGS9BP, ANP32E, VPS53, ATAD2, RHOA, NCOR2, TIPE1, MIER2, BCCIP, SDF4, SRSF3,
MT-ND2, FAM131A, EPS15L1, ZNF430, RAP2B, GPS2, XAB2, LLGL2, DCBLD2, RPL30, GPSM1, SPINDOC, ELK1, HNRNPH3, TSPYL5, AKIRIN1, FKBP11, ELOA, ZC3H18, PHF6, AKT1, ATG7, EGR1, NCBP3, ZBTB41,
SPRED1, SRP14, PSMC3IP, CPT1A, RNF220, RPS4X, RBM26, ITGA2, H2AZ1, COPS5, MYH14, TRMT10C, KLHDC3, NMT1, GATA2, USP46, ULK2, NRBP2, NAV1, PEX13, CAPN15, RAD54L2, PGS1, NUP205, MYH11,
UBE3B, NFIX, SRSF11, NRBP1, YARS1, IGF2R, RAB11FIP1, EZR, C19orf47, IPO7, ZNF622, SECISBP2, CLTA, RPRD2, TXLNG, RETREG2, TLN1, IMPDH1, TUBA1C, RFK, TMSB10, INO80D, VPS25, GALNT2, PPARGC1B,
SACK1H, VCL, TMOD1, SAP18, CAPZA1, FBXW11, MVD, CSNK1G2, ARAP2, ZNF451, CMTM7, CFLAR, MGME1, HCFC1, PICK1, CACNB3, IGF2BP2, DCUN1D5, DOT1L, SEC24B, SEC24C, SLC9D1, EIF2AK2, ESD, KANSL3,
PRDM10, DDX18, SAMD4B, INHBA, MFAP1, SLC7A5, EEF1B2, NDUFB9, FAM133B, CACUL1, PRRC2A, ZC3H10, RAN, RAB5C, PKP1, RPUSD3, PLEC, SACK1G, EMC1, TXNDC12, LSM2, PPIB, GTF2E1, USP38, TRIM37,
CELF1, OSGIN2, PLAUR, EIF2B5, RC3H2, WDR44, ELFN2, LMNA, SETSIP, NAE1, CYREN, PARP1, EIF3I, ZNF384, TNRC18, TPM2, PKM, RITA1, NSD2, STMN1, PDP1, BTG2, CEP43, CTDP1, ZNF232,
MIER1, MET, FASN, SP100, SF3B2, CHMP2A, CDC37, KCNH8, FAM162A, BOP1, POLE, PTPRK, SF3A3, PFKFB3, ARGLU1, ZNF808, EIF3D, ATF7, ATP1A1, VPS51, URM1, TAPBP, RRM2, IQSEC1, TMEM259,
RAD23B, SDC4, LNX2, CLDN4, NUP50, TCEAL4, RELA, PPP1CC, H2AX, UBA52, LAMB2, MED13L, SMPDL3B, SLC27A4, DMTN, MKI67, GABARAPL2, EPN1, TONSL, EIF4A1, ATN1, CUL7, ASF1B, EIF3B, ZC4H2,
SCRN2, PHF2, RPL23, UPF2, DENND4B, HMGB2, KIF18B, TCOF1, KBTBD4, IARS1, TNPO1, CLK3, CAST, SLC4A2, STIL, POLD1, FLNC, MRPL44, EHBP1L1, PDLIM5, WASL, TRIM25, SLC44A2, DLG1, SEC23A,
LLGL1, PNISR, NEURL4, TRIM8, TARS2, ZBTB34, ZNF830, ZNF724, LMX1B, GSE1, KIF4B, PRKAR1A, SASH1, GPD2, C12orf57, PPP4R1, SF3A1, CAVIN1, PLSCR1, ZNF709, RABGAP1, SEMA4B, MTF2, XRN1, IRF5,
PHLDB1, SENP3, AURKAIP1, ZMYND8, PUF60, PLCD3, SCAP, SLC25A32, POLR3D, TAF3, RPS2, CAMSAP1, DNAJB14, SMARCA4, TAF8, CNOT12, SART1, TUBA1B, RTRAF, CNIH1, PNN, HSPA2, TNS3, SRRT, AHDC1,
ZCRB1, SLC20A1, KPNB1, CAPRIN1, WWTR1, DGUOK, TGFBRAP1, RBM27, PRPF18, FOSL1, TESK1, FANCI, RPF1, MAFG, ZNF675, CSNK1G1, TECPR1, MRFAP1, MYO9A, EHMT2, C8orf76, FTSJ3, DNAJA3, ACVR1, L3MBTL3,
ABCF2, SERPINB5, GOT1, WHAMM, GTPBP2, TPM4, CD44, GLE1, CMTR1, KIN, HMG20B, SUFU, ABCC5, SAT1, LHX5, SH3GLB1, KANSL2, ORC6, TNFRSF10B, PPP1R7, NUCB1, RO60, SMG1, DPH7, TOP3A,
NOC2L, AKAP17A, GSTO1, UBAP2L, ZFC3H1, SENP1, ASB9, CSNK1D, LMTK2, TBC1D9B, SNX27, NPM1, AGRN, PACSIN2, PSMG2, CBL, PPP1R14B, CPNE4, ZNF618, RUNDC1, B4GALT3, LARP4B, FNBP1L, DIAPH1, TUBGCP2,
GPR158, NOP14, ASB6, POLR3GL, LRRC59, STK10, STAG2, ATG3, TNFRSF21, TRAIP, ANKHD1-EIF4EBP3, RPL5, RNF113A, MAML1, GPX8, CDC42BPB, CENPT, ZDHHC5, ACTN1, PRKD2, CWC22, SIPA1L3, PCNX1, CERS2, TXNL4A,
HNRNPK, MYOCD, SRP72, CACTIN, GAK, HYPK, DHX9, ADAMTS13, CBX6, NFKBIB, BCLAF1, RBM39, NACC1, VIRMA, EIF4A3, TAP1, USP5, XYLT2, PLCB3, SLBP, EPHA5, DDX54, CYTH3, MICALL1, IGHMBP2,
RUVBL2, OS9, ZSWIM6, TBC1D14, PRPF40A, H4C16, MAK16, CCDC97, FOS, C2CD2L, NGDN, INCENP, MSH6, LRP4, TJAP1, PKMYT1, KARS1, PMAIP1, MYO9B, TPR, SIPA1, AHNAK2, IGF1R, DCAF7, SDAD1,
SWAP70, ZNF367, KPNA2, POTEJ, ESF1, RICTOR, NFATC2, TRIM26, SRSF5, GALNS, MORC3, PRDM4, SQSTM1, PTMA, SPTBN2, COTL1, NKIRAS2, POLR2A, SPTLC2, IGBP1, AEBP2, LRP10, HNRNPF, WDR20, XPC,
PEA15, CCT7, TOMM20, ANKRD13D, SLC30A5, TRPC1, DNMT1, AAMP, NUDC, POLDIP3, ANKRD11, RELCH, CAPZB, EIF5, MAP2K7, UBE2R2, SUPT5H, P4HB, PPP1R15B, TNC, CKB, TAOK2, MAP1LC3B2, RAP1GAP2, CAPN1,
MTCL2, CDK2, PTMS, DEF6, ADAMTS6, DUSP3, LAMTOR1, PDCL, ANO1, ODC1, TIMM50, MYH10, CLIP2, CBFB, ARHGAP23, DTL, TRIM5, SNX10, SENP6, ASF1A, LRRC3, EXOSC9, TRIM38, DIP2C, CUL4B,
USP11, MPRIP, SDR39U1, YWHAG, RUNX2, MCM2, LIG1, HSPB1, CCDC86, SYF2, AKAP13, SP1, MCC, FBXW5, PSMB3, ARID4B, MVP, VGLL4, TOR1AIP1, LOC112694756, FBRS, PSMB1, RPS23

Targets supported by PAR-CLIP, qCLASH (3):
- ASPH (aspartate beta-hydroxylase)
- LSM4 (LSM4 homolog, U6 small nuclear RNA and mRNA degradation associated)
- RAVER1 (ribonucleoprotein, PTB binding 1)

microRNA: hsa-miR-200a-5p
